Organism: Homo sapiens
Source: Rat Genome Database disease ontology annotations
Evidence codes: IAGP association of genotype and phenotype

Genes annotated directly (4):
- NPRL3 (NPR3 like, GATOR1 complex subunit): IAGP from ClinVar
- APP (amyloid beta precursor protein): IAGP from ClinVar PMID:25741868
- DEPDC5 (DEP domain containing 5, GATOR1 subcomplex subunit): IAGP from ClinVar PMID:16199547; IAGP from ClinVar PMID:17576681; IAGP from ClinVar PMID:19763152; 14 more
- NPRL2 (NPR2 like, GATOR1 complex subunit): IAGP from ClinVar PMID:25741868

Further genes annotated to more specific terms (5):
CLCNKB NPR2 HBA-LCR SCN3A CLCN2

Disease: familial focal epilepsy with variable foci
A focal epilepsy that is characterized by focal seizures, with seizure onset in a discrete area of the brain including the temporal, frontal, parietal, and occipital lobes, with focal seizures arising from different cortical regions in different family members.
Identifier: DOID:0081420
Synonyms: DEPDC5-related epilepsy; FFEVF; FPEVF
Parent terms: is a autosomal dominant disease; is a focal epilepsy
Child terms with annotated genes: familial focal epilepsy with variable foci 1 (5); familial focal epilepsy with variable foci 2 (3); familial focal epilepsy with variable foci 3 (2); familial focal epilepsy with variable foci 4 (1)
